Organism: Macaca mulatta
Source: Gene Ontology annotations
Aspect: biological process
Evidence codes: IEA electronic annotation

Genes annotated directly (1):
- HOXA1 (homeobox A1): involved in, IEA

GO term: semicircular canal formation
The developmental process pertaining to the initial formation of the semicircular canal from the otic vesicle. This process begins with the regionalization of the vesicle that specifies the area where the vesicles will form and continues through the process of fusion which forms the initial tubes.
Identifier: GO:0060876
Parent terms: is a tube formation; part of semicircular canal morphogenesis
